Organism: Homo sapiens
Source: Enrichr library ClinVar 2025
Set type: genes associated with a disease
Resource: https://www.ncbi.nlm.nih.gov/clinvar/

Genes (9):
- AXL (AXL receptor tyrosine kinase)
- CHD7 (chromodomain helicase DNA binding protein 7)
- PNPLA6 (patatin like domain 6, lysophospholipase)
- RAB3GAP1 (RAB3 GTPase activating protein catalytic subunit 1)
- GNRHR (gonadotropin releasing hormone receptor)
- DMXL2 (Dmx like 2)
- ANOS1 (anosmin 1)
- RAB3GAP2 (RAB3 GTPase activating non-catalytic protein subunit 2)
- KL (klotho)

Gene set: AMENORRHEA
